# classical-complement-pathway C3/C5 convertase complex

Organism: Mus musculus
Source: Gene Ontology annotations
Aspect: cellular component
Evidence codes: ISO sequence orthology; ISS sequence or structural similarity

A heterodimeric protein complex that catalyzes the cleavage of complement components C3 and C5, and acts in the classical pathway of complement activation; consists of one monomer of C2a and one monomer of C4b; C2a is the catalytic subunit, but cannot catalyze cleavage alone.

Genes annotated directly (4):
- C2 (complement C2): part of, ISS; ISO
- C3 (complement component 3): part of, ISS; ISO
- C4a (complement C4A): part of, ISO
- C4b (complement C4B): part of, ISO

Identifier: GO:0005601
Parent terms: is a extracellular protein-containing complex; is a catalytic complex
